mmu-miR-292a-3p
Mus musculus, Enrichr library miRTarBase 2017

Set type: experimentally supported targets of a microRNA
Resource: http://mirtarbase.mbc.nctu.edu.tw/

Genes (10):
Pdp2 Serpinf2 Pik3c2a Strbp Ifngr2 Fam168b Agtrap Ankrd37 Myl6b Dnajb1
